GO term: regionalization
Species: Xenopus tropicalis
Database: Gene Ontology annotations
Description: The pattern specification process that results in the subdivision of an axis or axes in space to define an area or volume in which specific patterns of cell differentiation will take place or in which cells interpret a specific environment.
Identifier: GO:0003002
Parent terms: is a pattern specification process
Child terms with annotated genes: tripartite regional subdivision (7); anterior/posterior pattern specification (76); dorsal/ventral pattern formation (24); proximal/distal pattern formation (10); neural tube patterning (3); segmentation (23); left/right pattern formation (33)
Aspect: biological process
Evidence codes: IEA electronic annotation

Genes annotated directly: acts upstream of or within, IEA (7):
cer1, dand5, dll1, notch4, smad2, wnt8a, wnt8b

Further genes annotated to more specific terms (128):
nlk.2, tbxt, zic3, hoxa5, foxi3.2, daw1, nr6a1, hes5, tdrd7, tbx18, hoxb5, hoxc6, setdb2, hoxb3, tbxt.2, hoxd9, ccdc40, hes5.4, foxb1, fbxl15, reep4, celsr2, hoxb9, mkx, dll3,
LOC100493912, tdrd1, znrf3, trim36, nog, tdrd6, hoxa7, foxn4, hoxa3, hoxd4, irx2, hes6.2, ctnnd1, acvr1, hes6, hoxc3, fgf8, notch3, ccdc39, galnt11, irx4, tdrkh, ripply3, nog4, acvrl1,
hoxa9, esr-5, hes5.8, hes7.2, hes3, ppp2r3a, cemip2, celsr1, aida, hes4, gdf3, hey2, mespa, cited2, hhex, nphp3, lrrfip2, dnaaf19, cdx2, ventx2, hes7, hoxa6, ptprk, ventx1.2, helt,
dnai1, hoxb4, fgfr4, bhlhe40, prickle1, hes5.2, fzd7, padi2, chrd, irx1, LOC101731483, hes5.10, hey1, nek8, wdr18, dnaaf11, hes1, crx, lefty1, LOC108648942, cdx4, irx5, hoxc5, dlst, hes2,
dnaaf1, rfx3, hoxd3, bcor, bmpr1b, rspo2, mmp21l, hoxa4, ofd1, mesp2, cdx1, tdrd5, nog2, nkd1, arl6, pkd2, nodal1, pum1, bmpr1a, irx3, dvl2, pld6, dnaaf4, mmp21, tigd5,
tbx6, bhlhe41, mespb
